GO term: positive regulation of fatty acid metabolic process
Species: Rattus norvegicus
Database: Gene Ontology annotations
Description: Any process that activates or increases the frequency, rate or extent of the chemical reactions and pathways involving fatty acids.
Identifier: GO:0045923
Synonyms: positive regulation of fatty acid metabolism; up regulation of fatty acid metabolic process; up-regulation of fatty acid metabolic process; upregulation of fatty acid metabolic process
Parent terms: is a regulation of fatty acid metabolic process; is a positive regulation of lipid metabolic process; is a positive regulation of small molecule metabolic process
Regulates: positively regulates fatty acid metabolic process
Child terms with annotated genes: positive regulation of fatty acid biosynthetic process (34); positive regulation of fatty acid oxidation (23)
Aspect: biological process
Evidence codes: IBA biological aspect of ancestor; IMP mutant phenotype; ISO sequence orthology

Genes annotated directly (4):
- Adipoq (adiponectin, C1Q and collagen domain containing): acts upstream of or within, ISO
- Ghsr (growth hormone secretagogue receptor): involved in, IMP PMID:12045256
- Ppara (peroxisome proliferator activated receptor alpha): involved in, IBA
- Pparg (peroxisome proliferator-activated receptor gamma): involved in, IBA

Further genes annotated to more specific terms (52):
- Kat2b (lysine acetyltransferase 2B)
- Cd74 (CD74 molecule)
- Irs1 (insulin receptor substrate 1)
- Ins2 (insulin 2)
- Gpihbp1 (glycosylphosphatidylinositol anchored high density lipoprotein binding protein 1)
- Twist1 (twist family bHLH transcription factor 1)
- Klhl25 (kelch-like family member 25)
- Il1b (interleukin 1 beta)
- Edn1 (endothelin 1)
- Avp (arginine vasopressin)
- Edn2 (endothelin 2)
- Ppargc1a (PPARG coactivator 1 alpha)
- ENSRNOG00000070329
- Pla2g3 (phospholipase A2, group III)
- Anxa1 (annexin A1)
- Slc45a3 (solute carrier family 45, member 3)
- Pla2g4a (phospholipase A2 group 4A)
- Agt (angiotensinogen)
- Nr1h2 (nuclear receptor subfamily 1, group H, member 2)
- Prkaa1 (protein kinase AMP-activated catalytic subunit alpha 1)
- Ppard (peroxisome proliferator-activated receptor delta)
- Mtln (mitoregulin)
- Dgat1 (diacylglycerol O-acyltransferase 1)
- Nucb2 (nucleobindin 2)
- Nr1h3 (nuclear receptor subfamily 1, group H, member 3)
- C1qtnf2 (C1q and TNF related 2)
- Mid1ip1 (MID1 interacting protein 1)
- Apoa5 (apolipoprotein A5)
- Akt2 (AKT serine/threonine kinase 2)
- Mlycd (malonyl-CoA decarboxylase)
- Fabp1 (fatty acid binding protein 1)
- Abcd1 (ATP binding cassette subfamily D member 1)
- Gdf15 (growth differentiation factor 15)
- Abcd2 (ATP binding cassette subfamily D member 2)
- Lpgat1 (lysophosphatidylglycerol acyltransferase 1)
- Obp2a (odorant binding protein 2A)
- Ptgs2 (prostaglandin-endoperoxide synthase 2)
- Elovl5 (ELOVL fatty acid elongase 5)
- Apoa4 (apolipoprotein A4)
- Mir96 (microRNA 96)
- Avpr1a (arginine vasopressin receptor 1A)
- Mapk9 (mitogen-activated protein kinase 9)
- Apoc2 (apolipoprotein C2)
- Mlxipl (MLX interacting protein-like)
- Rgn (regucalcin)
- Irs2 (insulin receptor substrate 2)
- Mir182 (microRNA 182)
- Plin5 (perilipin 5)
- Hnf4a (hepatocyte nuclear factor 4, alpha)
- Sirt2 (sirtuin 2)
- Plaa (phospholipase A2, activating protein)
- Cpt1a (carnitine palmitoyltransferase 1A)
